RBPJ (human)
Homo sapiens, Enrichr library TRANSFAC and JASPAR PWMs

Set type: genes with a predicted binding motif of a transcription factor near the promoter
Resource: http://jaspar.genereg.net/html/DOWNLOAD/

Genes (1532):
SAP130, MSANTD3-TMEFF1, SCN9A, SRSF11, RADIL, TACO1, SQLE, RHCG, SHC3, DERL1, HOXA10, RPL7A, ARPP21, SLC22A1, RAP1GAP2, IL17RE, RCC1, CD8A, APPL2, ITGA9, SLC6A17, AVP, ELK3, GABRR1, FHIP2A,
VEGFA, NAT8B, CC2D1A, GPR88, LRP5, TLR5, EPO, FKBP5, HCFC1R1, RAI14, AGL, SAP30, DNAAF4, RPRD1B, HLA-E, KIFBP, PRSS16, DERL2, TTR, RPL12, E2F3, CLCNKA, GKAP1, KLF12, IFI44,
CLLU1, OR12D2, CD1B, FUCA1, EPPIN, SYK, MOSPD2, ANKS1B, MBNL3, SWT1, ICAM4, EOLA1, RBAK-RBAKDN, RASSF1, HES1, SULF2, COQ4, FAABTP, OR51Q1, RPS15A, FRG1, F3, MOB3B, RNF145, SLC1A3,
GLRX3, SLC6A15, GUCA2A, ENY2, TRIM37, NCOA1, ZPBP, SKA3, TMEM132E, TFEB, LIN9, KIF21A, PKN3, DTX3, ATPAF1, BOK, SIAH2, SCML4, UBE2D3, RAPGEF1, MRPL10, DGUOK, SPN, ARMCX2, FGD3,
TSC2, PREP, MACROD2, IFI27L1, CNP, UCHL5, DUOX1, NXT2, PRR29, TNFSF4, DSEL, AGO1, PMM2, SEM1, SLC5A8, ZNF843, MEX3C, MSS51, SLC43A1, EXOC7, ZNF175, ZNF100, SRMS, SLCO4C1, EYA2,
ATXN7, GIT2, STPG4, PRSS3, CRIPT, GH2, NOS1AP, SMOC2, ADRB3, CYP2U1, AP1S2, KRT23, PCNX4, SMIM21, IPO11, DAND5, DSTN, NPL, AKR1C1, CAMK2D, ANGPT1, ADAMTS13, TSLP, LGALS9C, CLDN18,
NAPG, ZNF529, RING1, SULF1, PCLO, CCDC50, ANK1, ELK1, RHAG, MYO7B, SAA2, COL21A1, PRODH, SLC25A2, ST20, PHKG2, CT47A4, KCNAB1, CXCR2, SLC18A1, SSR2, MRPL11, LOC100287718, VMA22, PLA2R1,
WWOX, ADGRE2, TST, TRIM39-RPP21, AP4E1, ARFGEF2, VDAC3, KIAA0232, TRMT1L, MAN1A2, ZNF614, IGFL4, PITX2, GPR174, WNT4, L3MBTL2, PLEKHG7, PLAAT4, IARS1, WDFY2, C5orf63, FLNA, TRIQK, MMD, ZNF296,
CCDC180, ZNF365, TMEM181, ZBTB47, SLC25A5, TMEM200C, LEO1, ZFP2, GINS3, TSPAN18, SLC8A1, STYXL1, TMEM218, CHSY1, COL17A1, WAS, UBE2G2, TRIM34, PRPF39, HNF4A, SOFU1, SPATA31A1, IL7, THRAP3, NTN4,
TTC8, AMZ1, TSNAX, PTK2B, DIMT1, PNLIPRP1, RDH16, PPP2R3A, DYDC2, CMA1, MTFR1L, PLXNA4, SHROOM1, CCDC27, USP28, ETS1, CALU, SLITRK4, PRICKLE1, OR51D1, DNAH1, ACOXL, SIRT5, ARR3, CLEC4A,
CNTN1, FRA10AC1, ORC4, TP53, SEC31A, TSPAN32, CLLU1-AS1, FBXL5, RAP1GAP, MANEAL, SPO11, MYCBP, ZNG1C, BHMT2, TTC31, GRIA3, SLC67A1, ZNF579, FOLR1, RARRES2, U2AF1, JPH2, DCLK3, ZFP1, FBLIM1,
CT47A7, TCAF2, DCAF13, KHDRBS2, PIGT, NR1H3, ADIG, NRIP3, UTP11, SCOC, MXRA8, TRPV1, RSRC2, GP9, EHMT1, AQP10, ANKRD13A, ZNF267, RPS29, DLG4, BCAT2, NME4, CT47A11, WNT3A, CR2,
GIMAP7, COMT, HOXB4, GSTCD, MYEF2, CD82, RPE65, SCRN1, POLD4, HRNR, PGBDF, CDK7, PLCH2, AP2A2, PPM1J, ANXA7, IFT43, SPAG17, ZNF596, SNTB1, CAD, MPG, VDR, FDX2, SON,
AURKC, LSM6, IP6K1, FXYD3, SNCG, SEC24D, FOXL1, TMED7-TICAM2, OTOGL, ADRB2, CDC25C, BAZ1A, TAOK2, CTR9, CKAP2L, ALDH18A1, STEEP1, AKT1, COQ9, IL36B, DMBT1, REEP4, PRAMEF8, ME3, GLB1L3,
KCNH7, PTGDR, GCNT1, TXLNB, GPR132, UVRAG, LIPM, CDY1, PRSS1, PRKAR1A, ETFRF1, BANK1, LRRC10, NEK1, CSNK1G2, MYO7A, TBATA, TMPRSS11BNL, HCLS1, TMEM38B, SLC2A4, GPX3, RNF152, NUDT9, NLE1,
GAL3ST2, GAS2, ZBTB4, JPH4, SCARF2, CITED4, CNMD, BCOR, MRPS30, NHERF1, PLAA, CD40, ERCC8, PPP3R1, LTN1, EPB41L2, COG4, NR4A1, CDKN2AIP, CCL3L3, GPHRB, TCEA1, GPSM3, ZNF335, DNAH11,
SMC1A, LGALS9B, SHLD1, MARCHF8, IL17F, LATS1, TMEM94, NMRK1, TMEM109, TERB2, ZNF112, BTBD1, DIS3L, RMDN1, CBY2, LHFPL6, ZNRF2, PTPN3, IFNGR2, ISL2, TMEM14A, STAP1, FAXC, PPP1R1A, IFRD1,
DMD, CFAP119, ZNG1B, COL25A1, AMPD2, PAEP, SLC39A2, NIBAN1, EYA3, RGCC, RECQL5, APOL3, NAT2, KIAA1143, SH3KBP1, NR1I2, CDC42EP2, STXBP6, MET, SLC38A6, FBXO22, GAP43, ATP2B4, MPV17L2, LRCH3,
RPL15, LOC285733, LILRB1, NRAP, KLHL20, TRAIP, ATP1A1, ZNF668, OXCT2, EPPIN-WFDC6, ZNF473, PREX2, FCRLB, POLR1A, STX12, NDEL1, SLC16A7, INMT, C4orf17, TSFM, MSRB3, MEGF8, FAM156A, TMOD1, SPHK2,
RETREG1, NCOA7, PHOSPHO2, RGS17, TUBGCP2, ADGRA3, PLEKHG5, RBMS1, RELA, PTTG1, CPA2, ANKRD31, NBPF4, NUP37, MZB1, TAF6, CD200, COL4A6, BCS1L, MTMR9, PON3, STAG3L2, GUCY2F, LPO, VGF,
TRIM4, SRGAP3, TMEM131L, MSH4, CRY2, SIL1, DSG4, FCGRT, SYNPO, ZNF567, RABAC1, ALPP, DPM3, NPAS4, NLRP14, SEC14L1, GON7, FOXR1, EGLN2, RGS16, SSX2, NDUFAF8, GUCA2B, BIRC2, PRG4,
SPDYE3, NFE2L1, SPANXB1, TLL1, KRTAP4-1, CHST6, CCDC169, CTDNEP1, RABGAP1L, TAF13, DBF4, GSTK1, CIMIP2A, UGT2B4, SNRNP27, PLCXD2, LUZP1, GDF5, OAZ3, ADD1, TSG101, ERAP2, CR1, CCNDBP1, PIP4P2,
RCSD1, CHRDL1, SAGE1, SLC35D4, ZSCAN1, GEMIN6, SNPH, NHS, TEDC1, PTEN, KCNJ13, ZNF136, TMEM150A, MUC15, GRHPR, MSRA, GLIS2, SLC38A5, ANK3, PEX26, XKR7, KCNA1, PCSK1, DPPA2, PRRG3,
CAMKMT, DAOA, MAP1LC3C, HES5, TLCD5, MORC2, TYSND1, DCANP1, DCDC1, ACAA1, FTL, LGMN, SPATC1, ULBP2, AGT, SIGLEC14, RBM23, RWDD4, MAD1L1, SAA1, VANGL1, SLC4A3, RAD17, MFF, NOA1,
GNB5, LZTS3, FBLN5, PADI1, HOOK1, DARS2, NEDD4L, RNF40, MPP1, NBEAL2, MSMB, TMEM129, CYLC1, RUSC2, PIP, SPINK6, HS3ST1, VEPH1, EXO1, MYO1B, CARD18, CDH5, SLC29A4, TMEM165, RDM1,
PLRG1, SUMF2, ZNF182, PAICS, PIAS3, RPL39, SCPEP1, MYOCD, GLIS1, NPIPB3, PHRF1, DDR1, P3H1, TBX5, PRDM5, GSPT1, IL11RA, PRKACA, MAMLD1, VAV3, CDKN1B, PLCH1, SLC6A2, LST1, INS-IGF2,
ZIC2, TBCEL, KCNK10, PKD1L1-AS1, ASB9, ZMYM2, NRL, MADD, COL28A1, LRSAM1, RIMS2, ZNF341, TEX10, BCL2L12, SDR39U1, CYP2A13, EPC1, PRPSAP2, ZNG1A, LNX1, TYW3, UBE4A, C1orf35, TRUB1, GABRD,
DNAH7, ROBO4, DNM3, TADA1, LYG2, ZFPM1, KIF4B, C3orf52, S100A7A, FH, VSIG2, SPDYE1, NOPCHAP1, CBX5, FYRD1, TBC1D20, MMP9, PLBD2, AKR1C2, MXRA7, ZNF354A, PCSK2, ACADVL, PDZRN4, ARHGAP25,
HELQ, ITPA, SCN4A, PPP1R3F, CNTN3, PRR14, SLC25A38, IARS2, P2RY10, ADCYAP1, PLEKHM2, NT5C3A, PMEL, CENPC, KANSL2, PID1, BEND4, ADGRB2, TUBB, GMCL1, TTC38, TUBA1A, MAN1B1, TMCC1, VPS13C,
IFT27, IFIT1, TOR1AIP2, CD74, ACRV1, ZNF16, SPANXD, TRIM14, CFAP95, LIN7B, RELL1, CCNT2, GPR152, WFDC10B, ADGRE5, FANCA, IQCF1, BCL6, CRY1, WAPL, FAM81A, TMEM187, PCDHA9, RNASEK, AHRR,
LANCL2, LCORL, NUDT2, MUL1, PRADC1, ANKRD54, TAB3, CSH1, TFAP4, TLX2, RPA1, INTS12, DCSTAMP, OLFML3, POM121C, KMT5B, ABI3BP, C1QTNF3, SBSN, TVP23C-CDRT4, AFAP1L1, AGAP7P, DHX57, CFLAR, CALML3,
EIF2S3, ORC5, GLYCTK, NLRP1, DCAF10, SGK1, COL4A5, EPN3, SYTL5, AARSD1, ZNF654, TMEM45A, PI15, CDK5RAP1, ASB11, RAVER2, RSPO1, FAM124A, CSNK2A1, TCF21, PHLDB1, USP50, ZBBX, HCCS, NXF2,
CCL7, NAT8, FGF1, CACNA1D, FOS, GPS2, HOPX, SEC23B, DIO1, MKLN1, DUSP23, METTL25B, PPARD, PNN, FBXL14, CALD1, RAB5C, ARFGAP2, SRBD1, GBA1, TEDDM1, PARP2, MDH1, PCOLCE, CPNE5,
MID1, AKT1S1, DLEC1, PURB, SMG7, ECI2, COPA, SHISA2, LPP, GLIS3, LRRC27, AICDA, FNDC3B, UBE2C, PCF11, PMP22, FBXW11, KLHDC10, MRPL35, LRRC61, PLEK2, RFX2, ONECUT1, AP2M1, TRMT1,
B4GALT7, RAB38, ASNS, TMPRSS4, RCAN2, TINAGL1, DELE1, VN1R2, DAP3, BMX, ZSCAN21, SLC6A14, POLA1, CCL19, GRIK5, NAE1, ANKRD39, PLPP7, PSMA3, ATMIN, GOLT1A, AGER, PYGB, PCDHA11, DACT1,
DNASE1, DEF8, CMKLR1, RPS28, ZGPAT, GABRA4, LRRC18, ADAM8, PDP1, PRH1, MST1R, MDC1, DZIP1L, MYD88, PLP2, ABCD1, DGKZ, TMEM270, SHB, FTSJ1, LOC100505478, MAX, RPL41, ZNF12, ASAH1,
PAH, WDR20, SMARCA1, CFAP221, SCAP, COX7C, SYBU, TMEM18, HENMT1, LETMD1, PIWIL1, FBXO21, SLC35G2, LOC100132247, TUBAL3, NPTN, MAGEA11, SNAI2, VWA5A, LRTOMT, VWF, AKNA, RANBP3, SLC25A13, OTUD7A,
IL1B, TRAF3, RBMS2, SLC28A1, NTRK3, POLR2C, POFUT1, LIN7A, LARP4B, CALM3, GPR146, SYT17, HDAC8, ABCC9, NRDE2, S100A16, BBOX1, WBP4, FDCSP, CNN3, ZNF543, CT47A2, CDCP1, BAAT, MANEA,
MON1B, FN3K, MCFD2, NEO1, TRPS1, DMC1, HES3, TXNDC5, TFDP2, ZNF383, CYP4A22, TLE2, BARHL1, SAXO1, SLC24A5, ABCG1, MAGI3, ATP2A2, TXNDC12, CCR9, MAP2, NUDT8, DIO2, EEIG1, HSD3B2,
MATCAP2, REN, ACY1, HCRTR1, PPP1R1B, PRAMEF13, ILK, MYADML2, ITIH4, SMYD2, WASF1, PEX16, S100B, KCNJ5-AS1, TRAK2, TRAPPC11, MMP13, ADGRG4, IPCEF1, RARA, BCL2L14, MPRIP, TMEM244, ALPK3, FBXO34,
SLC43A3, CSMD1, TSC1, RFPL2, CTDP1, VASP, KLHL23, FGF13, TUB, OPLAH, EVI5L, GUK1, SEC14L3, NFKB2, WDR83, FBXW12, LRRC28, GEMIN8, DNAJC5B, WNT16, TPR, RGR, FBL, UNC119B, OTOF,
ZSCAN25, SNW1, MIGA1, CLEC5A, ZNF490, GINS1, CT47A3, FSAF1, NFIA, PRAMEF1, EEF1B2, MEPE, CDKL1, SPHKAP, PLB1, HTR7, CCR8, MTHFD2L, MUTYH, ANAPC7, ZNF230, ATP5PB, TRPV6, PDE9A, ZAP70,
UBD, ALDH3B2, SEPTIN11, TIPE3, SPACA1, ASB12, PPP1R2, NUCB2, OAF, ZNF32, C20orf96, TSR1, MRPS22, SMIM15, SYN1, TPM3, PAGE1, MICALL1, PNPLA6, LSM5, DNASE1L1, NUP210, HMGA1, PSMD13, SEC61A1,
OCEL1, SLC67A1-AS, FGFR4, NR2E3, GSTM4, CLK3, ZNF814, COL18A1, ACKR5, SUMO1, DNAJA1, MRPL50, NDUFB9, PIP4P1, PRR9, TMED7, KAT2B, SIGLEC12, GDAP1, EPS8L3, ZWILCH, CSH2, INPP5D, MFSD8, ZP1,
A1CF, CPVL, SSH1, ZNF354B, LOC642597, DDI2, ITPRIP, OCSTAMP, ZNF667, MRGPRX4, CASP7, HPS4, C1orf226, PDCD10, AMPD1, KRT6A, ARHGEF17, DCTN3, ADNP2, AOC2, CEND1, ALDOA, RASSF10, CPT1B, ARF1,
ZNF503, SEC16B, AGPAT3, C4BPB, GLT1D1, HMGCS2, OR52B4, GSG1, NDUFA1, CDK12, AFF2, COL26A1, PRM2, SNUPN, DUXA, AQP12B, DHRS4L2, TBL1X, SACK1A, SLITRK6, ZMYM5, SPACA7, PPIH, ASH2L, KCNMB3,
MNX1, PLN, CERT1, EFR3B, RRM2, ATP5PD, ECSIT, LOX, RASSF5, MRS2, ANKRD9, UNC119, ACADS, CARD14, PHAX, TNKS2, CT47A5, CSF2RA, CTSC, FBXO11, RBMX, LEFTY2, CCL13, ADGRV1, CYP2A7,
KLHL9, CORO6, ERGIC2, IL13, IRX2, ARHGAP11A, DPYSL2, OR52N4, ALOX15B, NMI, SPATA31C2, ZNF333, PHF12, TIAL1, EMC9, UTP25, ZNF737, KRTAP10-1, IRAG1, SLC39A5, RNF148, ZNF573, MROH7, DPEP1, CXXC4,
FKBP11, IL1R2, RTL6, ZNF324B, NSMCE4A, GTF2H2, CACYBP, RIPK3, EIF4G2, NPR3, PRKG2, CIP2A, CDH17, SPNS1, GCLC, CCDC169-SOHLH2, WNT7A, NINJ2, NR1D1, BOD1, SGMS2, ZNF662, LINGO4, CORO2A, SORBS3,
ISL1, DDX49, PLCXD3, CARF, GAPT, LOC147646, PDCD2, TBC1D7, VWA3A, MORF4L2, NDUFAF2, ZNF580, RPL36AL, LDHC, C22orf31, CASP5, VANGL2, CC2D2B, AKAP4, EDC3, CD4, NELL2, COMMD6, CDC50B, UPRT,
VEZT, ZNF37A, COG7, UBA2, XCL2, ACTG2, DNAAF6, COA8, NSFL1C, RAB4A, APCS, BRINP1, CCDC57, RGS3, HCFC1, NEIL2, SCYL1, HAVCR2, STXBP4, AFAP1L2, B3GAT2, ZNF592, ELAVL4, U2SURP, DICER1,
SMAD5, CHRNB3, RIT1, POMGNT2, IDNK, FAM221B, PSMA2, TCF19, TTYH1, NUP62, PRDM7, CYB5R4, CDH24, TDP2, KRT75, IFNA10, PLA2G2A, RBAK, FDX1, IVD, CREB5, RPL38, GFRA3, DNAI7, CLIC3,
KRAS, RPS6KA6, SLC25A48, SLC38A1, LGALS3, FIGNL1, LINC02902, MBOAT4, IGIP, EHD1, HASPIN, ANKRD24, ITGB4, CAV2, TLK1, AADACL3, LEF1, MGC87042, GAS2L3, DNAJC7, SUN2, NOXA1, ADCY3, GPX6, TOX4,
LY75-CD302, GNB1L, CCRL2, ACKR1, CLVS1, INS, TMEM141, DNAJC14, DPP10, RASGRP4, GTF2H2C_2, RRAS2, STPG3, STX1B, PTRH1, EPDR1, PTPRE, CRYL1, SNX12, EIF4ENIF1, TSPAN7, PEMT, MYF6, RPL14, UBE2QL1,
STATH, SNCA, ARL6IP1, GRAMD2B, SPTBN5, ZNF583, CAMK2B, TFAP2C, OLFM4, RGSL1, PRMT2, C1orf74, RRH, PAX7, NLK, ZNF343, GPC4, TMEM147, ZC4H2, PKIG, RORC, UGT3A2, PDE4D, ZNF248, MOV10L1,
C5orf52, IDH3A, AMZ2, ANKRD49, KIF5A, CMPK1, ATP5ME, VPS52, FGB, SLCO2B1, NKIRAS2, BTN3A2, TRAPPC13, FAM13C, GPX2, PUS7L, ATF3, P2RY14, TMEM161B, PTH2, SCAND1, SMIM3, PATL2, AP1B1, TYW2,
CUL9, ITIH5, VN1R1, LIMS2, MRGPRX1, ZNF384, IGFBP6, DBH, PPP2R2C, ABCC11, MRPS14, LRIT1, NCAPG2, MED4, ROMO1, CIAPIN1, KDM5D, ATPAF2, AMFR, CTXN3, APC, H1-2, MITF, PDHA2, TMEM186,
PSME3, FAT2, CDR1, PCP4L1, ADGRG1, EEF1E1, MYO1C, SLC2A4RG, SLC12A4, RTN4, VPS35L, MARVELD1, KCNE4, CRYBB3, LY6K, KCTD6, SDCBP2, SNX4, HEMK2, FGFR3, ZNF658, HPF1, LCMT1, PLEKHG4, HTRA2,
EMID1, TRHR, ZDHHC11, SPAG9, ATG7, ING3, MBD1, IDO2, MAD2L2, THAP11, YWHAB, TMEM41B, MED15, ATG16L1, MCTP1, YTHDC2, ARFGEF1, LYVE1, SCML1, UBA3, THAP4, NCKAP5, GPR75, USP53, KLHL25,
TMEM139, ZNF782, KCTD1, LY6H, UBE2E2, GFRA1, ZBTB33, RLIM, MYO15A, RGS19, TNFRSF25, SERPINH1, HSPH1, MAPK9, STX2, CCDC110, CDK5R1, SMAD1, LIPA, PRR5L, CNDP2, BTNL8, GNRH2, SELP, AK5,
SLC12A1, GRM5, HDAC7, SLC39A14, SLC28A3, TTLL6, CLK1, TSPEAR, CD28, BMP2, NKAPL, ZNF683, OR56A1, BMP5, OGA, UHRF2, TREML4, SYNPO2L, PARPBP, CALML4, PPP1R14B, LMNTD1, CCR3, CCDC39, PLPPR4,
CD9, FBXW8, EDARADD, PROZ, SSC4D, CD209, CEP128
